Organism: Homo sapiens
Source: Enrichr library Rare Diseases GeneRIF ARCHS4 Predictions
Set type: genes associated with a disease
Resource: https://www.ncbi.nlm.nih.gov/gene/about-generif

Genes (200):
ABCC1, ABL1, ACIN1, ACTN1, ACTN4, ACTR2, ADAM9, ANKRD52, ANO6, AP3D1, APH1A, APP, ARCN1, ARHGAP35, ARHGEF11, ATP13A3, ATXN2L, B4GALT5, BAG6, BCL9L, BLTP2, CALR, CANX, CAPN2, CARM1,
CCAR2, CDC42BPB, CHD4, CHPF2, CKAP4, CLIC4, CLTC, CMTR1, CNOT1, CNOT12, CTNNA1, CTNND1, CYFIP1, DAG1, DDB1, DDX42, DHX38, DLST, DVL3, DYNC1H1, ECE1, EEF2, EIF3A, EIF3B, EIF4G1,
ERF, ETF1, EXT1, FAM120A, FAM168B, FKBP10, FLII, FLNA, FUBP3, GALNT2, GANAB, GATAD2A, GCN1, GNB1, GPR107, GTF3C1, HCFC1, HDGF, HDLBP, HIRA, HNRNPL, HNRNPU, HNRNPUL1, HNRNPUL2-BSCL2, HTT,
HUWE1, HYOU1, IGF2R, ILF3, INCENP, INPPL1, INTS1, IPO7, IRAK1, ISY1-RAB43, ITGB1, ITGB5, KDM3B, KDM5C, KHSRP, KIFC1, KIRREL1, KPNB1, LAMC1, LAMP1, LARP1, LASP1, LMNA, LMNB1, LMNB2,
LRRC59, MAPKAP1, MAPKAPK2, MLEC, MMP14, MOGS, MPRIP, MRC2, MYH9, MYO1C, MYO1E, MYOF, NACC1, NCAPD2, NCOR2, NDST1, NFE2L1, NIBAN2, NOMO1, NOP9, NOTCH2, NUP153, NUP205, OSBP, OSMR,
OXSR1, P4HB, PALM2AKAP2, PDIA4, PHRF1, PIEZO1, PIP5K1A, PKM, PLCB3, POLR2A, PRKCSH, PRKDC, PRPF8, PRRC2A, PTBP1, PTPN11, RAB35, RAD23B, RCC2, RNF145, SCAF1, SDF4, SEC16A, SEC61A1, SELENON,
SENP3, SEPTIN9, SERPINH1, SH3BP4, SH3PXD2B, SHC1, SLC39A7, SLC4A2, SLC7A1, SMG5, SNRNP200, SP1, SUPT6H, SURF4, SZRD1, TAF15, TAOK2, TCF20, TEAD1, TIMP2, TLN1, TM9SF3, TMEM63B, TPM4, TRAF7,
TRAM2, TRAPPC10, TRIM28, TRIO, TRIP12, TRRAP, TTYH3, U2AF2, UBE2Z, UBE3C, UBP1, UBQLN1, UBR4, UGGT1, UPF1, VCL, VCP, WDR1, XPO1, XPOT, YBX1, YKT6, ZC3H7B, ZDHHC5, ZFP91

Set: Astroblastoma
